KANSL1 (KAT8 regulatory NSL complex subunit 1)
Homo sapiens, ChIP-Atlas target genes

Method: ChIP-seq peaks within 1 kb of the transcription start site, averaged over public experiments; at most 1,000 genes are listed

Genes ranked by mean peak score (1000):
TSLIG2, ISY1-RAB43, ISY1, TBL3, SSNA1, ANAPC2, LAMP1, SMG7, CWC25, NUP214, HDAC6, CFAP410, ADPRHL1, C1D, TRMT61B, SLC39A13, RBM42, POLR3F, DZANK1, NOC4L, DDX51, URM1, RUVBL1, ZC3H3, UBQLN1,
NPHP1, TRIAP1, GPAM, UQCC4, WASHC2C, SLC25A53, DCP1A, RIMOC1, PABIR1, RTF2, POLR2J3, CCDC86, UBE4A, AP2B1, EMC4, CYP46A1, USP16, HEXA, SUPV3L1, FAM156B, FAM156A, SRSF11, LRRC40, ZNF576, MIA3,
IRGQ, PINX1, TMEM208, FBXL9P, ADAR, GTF2H3, EIF2B1, SUMF1, ZFAND2A, STX16, SLC35B1, OXNAD1, DPH3, ZDHHC6, VTI1A, MTX1, NUP155, RAD51AP1, FERRY3, KAT5, PSME3, DNAJB12, RLF, EIF1AD, BANF1,
WDR83OS, WDR83, FANCD2, YIPF4, PEF1, GTPBP10, GPATCH3, SLC25A26, GATB, POMZP3, COQ7, CACTIN, CDK11B, RPS14, CDK11A, RBM3, SSU72, LDAH, BRMS1, TSN, NRAS, MAGOH, SENP1, PFKM, ECSIT,
FAM149B1, ECD, UROD, HECTD3, ARHGEF7, TRMO, REXO4, VPS50, PPP2R3B, HEPACAM2, SUPT7L, SLC4A1AP, ZFPL1, CDCA5, NAGPA, PPIL4, MKRN3, RCOR3, RANBP2, SPNS1, EIF2D, VMA12, POLDIP2, NUP153, BLOC1S1,
ZNF2, VPS37A, CNOT7, PRR3, GNL1, SRPRA, DNTTIP2, FASTKD4, CCDC59, CCAR2, PSMB7, AP1G1, NUDCD3, N4BP1, PIH1D2, NKAPD1, WWP2, TMEM126A, RPS6KB2, YJU2, MUL1, WASHC5, NSMCE2, C12orf43, NRDC,
ZBTB6, PCM1, MAGOHB, GOLGA3, SAP30BP, RRM1, RECQL5, PGBD4, EMC7, FBXW2, CHLSN, WASHC2A, FCF1, AREL1, SNRPC, LSM5, BMS1, WHR1, DXO, TENT2, UBE2I, LMAN2, MOCS3, DPM1, RPS7,
ERCC5, UFC1, DDX49, COPE, AAR2, SNRPE, COMMD9, CLPTM1L, ZNF302, COMMD4, TFIP11, ATG7, MAP3K13, UTP15, ANKRA2, MRPS21, VPS33A, TRMT1, CWF19L1, SERP1, EIF2A, DDX19A, LARS2, RNF141, ALKBH3,
NUP107, KRR1, ADPGK, PRPF6, LANCL2, TTC14, C6orf89, GRN, C8orf33, ERAL1, IPO11, POLR2K, ATP6V1H, OAZ3, MRPL9, TACO1, COA6, COPS8, NDC80, METTL4, FDXR, TMEM222, RBM18, MRRF, TXNL1,
NDUFS3, KBTBD4, CFAP298-TCP10L, CFAP298, ENDOV, RAD18, UQCC1, ALG10B, ZNF830, CCT6B, ZC3HC1, PAK1IP1, C6orf52, MTMR9, PEX16, SECISBP2, XAB2, USP30, DYNC2H1, ABT1, TMEM9B, DNAJC30, BUD23, TTI1, RPRD1B,
NUP42, SPTLC1, TMEM203, NDOR1, NUF2, CACYBP, ZMPSTE24, MRPL45, MFSD1, ATG14, VPS11, NGDN, FAM162A, DMWD, MIX23, SKIC2, NELFE, NME7, BLZF1, SSBP1, MKS1, GTF3C2, TRIP4, TBCK, AIMP1,
KLHL12, ZMYND12, PPCS, CCDC30, TPRKB, SNX19, MAPKAPK5, SFSWAP, DDX21, ZNF26, PGAP3, MRM3, GLOD4, ERBB2, RPL23, NAT10, RPF1, MED27, MRPL55, ING4, IDH3B, ZNF408, ARHGAP1, UMPS, TRUB2,
PRMT3, COQ4, SNRPB2, ZGRF1, LARP7, EXOSC9, DUS2, DDX28, STK11IP, NDUFV1, RBM19, MTBP, MRPL13, FBXW7, COMMD1, CCT4, UBA5, ACAD11, RFX1, PHKA2, ZFYVE26, MTIF2, MRPS14, BECN1, CSTPP1,
SLC35F5, POLR1H, NEURL2, CTSA, CLN3, MARCHF8, RBBP5, MRPS22, UBAP2, TPR, ODR4, ZNF721, PIGG, ACAD9, USP8, TAF11, PELP1, BDP1, SLC9B1, MRPL48, PGGT1B, CFAP263, ZNF79, RPN1, AOPEP,
WDR53, MRPS15, FBXO45, RPL37, MPZL3, GFM1, CCDC71, SNRPD3, GUCD1, BOD1, THUMPD1, MMUT, CENPQ, PFAS, PDCD6, IMPACT, ZNG1B, ZNF165, ACAP2, SETDB1, TAF1A, LAMTOR5, EIF3F, GPKOW, CUTC,
COX15, QTRT2, CCDC191, BRCA1, PRRC2B, DCTN6, WDR24, ZNG1E, MRPL53, ZNF622, STX18, PRKRIP1, C2orf42, SNRNP200, SMG8, ZNF384, RPS6KC1, ZBTB17, DDT, NOL10, RSRC1, ORMDL3, KLHL20, BBS1, SRRD,
SLC71A2, HPS4, ITGB3BP, EFCAB7, RNF139, TBP, PWP1, SNRPF, RPL6, PTPN11, MDM4, YARS2, RPL31, CHMP1B, NUFIP1, GPALPP1, TTF1, SLC25A46, MRPL2, MCRS1, KLC4, PEX12, MRPS11, MRPL46, TRMT10C,
EIF3D, ZNF460, ZNF805, ZNF484, SIKE1, CMTR1, CCDC97, MFN2, GPATCH8, GPS2, CDK5RAP1, SF3B5, RRP15, ALG10, GHITM, HIGD2B, BBS4, ZNF23, FBXO38, PCNP, PLAA, IFT74, RFT1, SDE2, ZNF614,
PHB2, MRPL21, IGHMBP2, VPS39, KDM4D, CWC15, GTF3C5, TPP1, CHURC1-FNTB, CHURC1, CBLL1, CCNT1, HAUS5, TMX2, MED19, METTL6, EAF1, CPPED1, C1orf74, TM9SF4, ICE1, GALK2, COPS2, MTHFSD, DHX40,
AKIRIN1, VIRMA, SPHK2, RPL18, IFT56, TMEM230, UTP20, KDM5A, CCDC77, WFDC3, DNTTIP1, TEFM, SNF8, RPL24, PKN2, NOLC1, TRMT44, THBS4, PPIL2, MTX3, ACOX3, TIMM23, SPTY2D1, SDCBP2, PPP4R3A,
MRTO4, GOLGA1, EMC1, SKIC8, LTN1, ZNF383, NUP133, ITFG2, RPUSD2, TSC1, GFI1B, TTLL5, ERG28, KPTN, DRC8, ZNG1F, ZNG1C, RNASEH1, RABL3, GTF2E1, ZNF778, APTX, NSUN3, ELP3, DHFR2,
ZCCHC10, POLA1, NDUFA9, AKAP3, RTEL1, WDR36, SART1, NCBP2AS2, NCBP2, LAS1L, DDTL, CCDC124, ZNF426, POLR1F, MED20, BYSL, RBM48, PEX1, MRPS28, METTL25B, ISG20L2, THOC1, SLC33A1, GSTO2, COMMD2,
ADO, TOP3A, SMCR8, FAHD2A, WBP1L, MRPL27, EME1, SMN2, SMN1, PTPN1, ZCRB1, PPHLN1, SMYD5, BCAS2, PABPN1, CDKAL1, ZKSCAN4, RHPN1, TTC27, PPAN-P2RY11, PPAN, NOP9, DHRS1, SEC13, MORN2,
SLC71A3P, DHX57, SMU1, MINDY3, DNAJC14, TAF13, LYRM4, FARS2, RNF220, POT1, SPSB3, TFPT, PRPF31, MRE11, ANKRD49, RBM28, TSR2, SMIM26, NRDE2, RPL29, EDC3, USP54, MED18, JMJD8, ALG8,
FAF1, SENP2, SEC22B, ZNF596, NAF1, ENOX2, BOD1L1, UBE3B, COX16, PIGU, GTF3C3, PSMC3, MED10, MRPL16, GPATCH4, THAP10, LRRC49, KDM5C, MMGT1, EFTUD2, DNAAF19, TRUB1, ZER1, RPUSD4, MAN2C1,
SIRAL1, VPS52, TOP3B, RPS18, PPWD1, CENPK, POLR2M, SETD3, CCNK, SMARCE1, SNAPC5, PHF7, MAP3K7, BAP1, SNRNP35, SLC25A16, TOMM6, CFAP43, SREK1IP1, PDSS1, MAD2L1BP, HBP1, CWC27, ABCF2, UNC50,
RNF6, COA5, ARIH1, SMPD4, RTN4IP1, QRSL1, MZT2B, PNPLA4, PES1, USP20, TMEM128, TBCCD1, SPACA9, NBR1, DNAJB11, C9orf78, AK8, C18orf21, LRRC57, HAUS2, METTL18, FIRRM, BRAF, ZKSCAN8, KLHL9,
ZNF579, PARG, DYNLRB2, MRPL3, DHX33, NOL8, CENPP, TOR2A, SCNM1, LYSMD1, COPS7A, HEMK1, ZNF268, KTI12, ATRIP, UTP25, SH2B1, METTL14, LSG1, GABPB2, SEC24C, LYPLA2, ZBTB26, RFC5, PSMB1,
SLC35A4, PAFAH1B2, MBIP, CDADC1, APBB3, EIF3E, CHCHD2, TIGD6, IREB2, HMGXB3, AP3S2, ZSCAN25, OTUD6B, OPA1, TMEM183A, MFAP3, FAM114A2, WDR93, PEX11A, MED23, WDR73, DELE1, ACYP2, ACBD3, RNPS1,
HIKESHI, GARS1, ZNF213, FBXW9, ZNF501, LIN7C, CDKL3, CARS1, BLOC1S5, TMCO1, RMDN3, MRPL4, DARS2, CHCHD5, CENPL, ANAPC10, ABCE1, PACRGL, KLHL7, THBS3, ELOC, STPG2, PRCC, TSLIG3B, DHDDS,
FAAP24, CEP89, UBXN8, SLC39A9, PMPCB, NFX1, GGA1, ERH, XRN1, BET1, PHF5A, GAN, ACO2, NUBP1, MITD1, ARB2A, CCDC174, EPRS1, NOL12, ZNRD2, MRPS10, GTF2IRD2B, C11orf65, AASDH, TM2D1,
ZNF35, OSCP1, LONP1, CATSPERD, TTC1, PSMB2, MIS12, FAM204A, DERL2, STEEP1, ZNF3, TSFM, NVL, CHCHD3, PPT1, EIPR1, ZNF180, SLC24A1, MED6, INTS14, DPP8, PYROXD1, ZMAT2, ERCC4, SERINC3,
RBM8A, PTPN9, GPHRA, TUFM, MECR, GLRX5, DMAP1, MRPS17, GOLGB1, UGGT1, TNPO3, RECQL, GOLT1B, ZNF594, NGRN, ATG4C, MRPL15, MON1B, DYRK1A, WDR45, SELENOT, RFC1, NEK9, COPG1, NDUFB6,
INTS4, PFDN1, DBT, ALS2, WDR70, SLC35A2, UTP23, SPATA17, GPATCH2, RANBP6, MED9, CLNS1A, NR1H3, ACP2, CDK5RAP2, C17orf75, MRPS30, USE1, KLHDC4, GPR107, WRN, STYXL1, PURG, CTR9, DHX8,
ZNF92, TBC1D23, KLHDC10, IFT22, ATP2C1, PDE12, ANKRD17, XPO4, LAMTOR3, SLIRP, RTRAF, ALKBH1, ZNF497, FDXACB1, C1orf159, CFAP68, AP5Z1, PDCD7, ANKRD42, RPS8, TMEM231, SASS6, MRPL33, DBR1, SRFBP1,
HIPK1, TRDMT1, DOHH, KIF15, KIAA1143, DIS3L2, DDX19B, ALG1, VPS25, SUGCT, SPATA2, MPLKIP, FTSJ1, ZNF195, POLD3, MBTPS2, ZAR1L, VPS41, DYNC2LI1, CDK9, BRCA2, SHOC2, RMND1, PMF1-BGLAP, PMF1,
MTOR, MADD, BBIP1, DCPH1, ZNF76, SBNO1, DUS4L-BCAP29, DUS4L, DNAAF3, COG5, WARS2, DPAGT1, NDUFC2-KCTD14, NDUFC2, GOSR2, BCAS3, RRAGB, POFUT2, NDUFB3, HYCC2, TSG101, TRMT10A, NSA2, MTX2, MTTP,
GFM2, CFAP54, MRPL20, PNPT1, NAXD, ZSCAN21, WDR75, TCTN2, SLC38A7, RSPH1, RAB11FIP2, PSMD7, HAGH, FAHD1, ZNF181, TBC1D22A, FANCF, ERCC6L2, CEP162, PARL, COMMD5, ZCCHC9, CDK4, TFB2M, CNST,
SCRN3, RAE1, PSMA1, POLL, DUSP12, DPCD, CIRSR, C16orf46, SGTA, LZTFL1, AURKAIP1, AKAP10, CENPW, TNKS, TMEM234, NXT2, EIF3I, PSMC1, PPP1R11, SCYL3, GLMP, BBS10, VPS13B, UVRAG, RBM22,
PURB, NUDT5, EIF4B, CDC123, ZNF322, SYF2, PIN1, KHDC4, EXOSC4, ZC3H13, ELAC2, EHMT1, ATXN1L, USP42, SAAL1, PRKAG1, TUT7, RBAK-RBAKDN, RBAK, EXOC1, ZZZ3, THOC3, ZNF623, WDR74, UBE2O
